PC(20:0/18:0)
Homo sapiens, Harmonizome dataset HMDB Metabolites of Enzymes

Link: http://www.hmdb.ca/metabolites/HMDB08267
Set type: metabolite
Association: protein-metabolite associations by manual literature curation
Measurement: association by literature curation

Genes (77):
- ABCB4 (ATP binding cassette subfamily B member 4)
- APOA5 (apolipoprotein A5)
- ARFGAP1 (ARF GTPase activating protein 1)
- ATP10A (ATPase phospholipid transporting 10A (putative))
- ATP10B (ATPase phospholipid transporting 10B (putative))
- ATP10D (ATPase phospholipid transporting 10D (putative))
- ATP11A (ATPase phospholipid transporting 11A)
- ATP11B (ATPase phospholipid transporting 11B (putative))
- ATP11C (ATPase phospholipid transporting 11C (ATP11C blood group))
- ATP8A1 (ATPase phospholipid transporting 8A1)
- ATP8A2 (ATPase phospholipid transporting 8A2)
- ATP8B1 (ATPase phospholipid transporting 8B1)
- ATP8B2 (ATPase phospholipid transporting 8B2)
- ATP8B3 (ATPase phospholipid transporting 8B3)
- ATP8B4 (ATPase phospholipid transporting 8B4 (putative))
- ATP9A (ATPase phospholipid transporting 9A)
- BDH1 (3-hydroxybutyrate dehydrogenase 1)
- CEPT1 (choline/ethanolamine phosphotransferase 1)
- CHKA (choline kinase alpha)
- CHPT1 (choline phosphotransferase 1)
- CLC (Charcot-Leyden crystal galectin)
- LCAT (lecithin-cholesterol acyltransferase)
- LPCAT1 (lysophosphatidylcholine acyltransferase 1)
- LPCAT2 (lysophosphatidylcholine acyltransferase 2)
- LPCAT3 (lysophosphatidylcholine acyltransferase 3)
- LRAT (lecithin retinol acyltransferase)
- LYPLA1 (lysophospholipase 1)
- LYPLA2 (lysophospholipase 2)
- MOGAT2 (monoacylglycerol O-acyltransferase 2)
- PCTP (phosphatidylcholine transfer protein)
- PCYT1A (phosphate cytidylyltransferase 1A, choline)
- PCYT1B (phosphate cytidylyltransferase 1B, choline)
- PEBP1 (phosphatidylethanolamine binding protein 1)
- PEBP4 (phosphatidylethanolamine binding protein 4)
- PEMT (phosphatidylethanolamine N-methyltransferase)
- PITPNA (phosphatidylinositol transfer protein alpha)
- PITPNB (phosphatidylinositol transfer protein beta)
- PITPNM1 (phosphatidylinositol transfer protein membrane associated 1)
- PITPNM2 (phosphatidylinositol transfer protein membrane associated 2)
- PITPNM3 (PITPNM family member 3)
- PLA2G10 (phospholipase A2 group X)
- PLA2G12A (phospholipase A2 group XIIA)
- PLA2G12B (phospholipase A2 group XIIB)
- PLA2G15 (phospholipase A2 group XV)
- PLA2G1B (phospholipase A2 group IB)
- PLA2G2A (phospholipase A2 group IIA)
- PLA2G2C (phospholipase A2 group IIC)
- PLA2G2D (phospholipase A2 group IID)
- PLA2G2E (phospholipase A2 group IIE)
- PLA2G2F (phospholipase A2 group IIF)
- PLA2G3 (phospholipase A2 group III)
- PLA2G4A (phospholipase A2 group IVA)
- PLA2G4B (phospholipase A2 group IVB)
- PLA2G4C (phospholipase A2 group IVC)
- PLA2G4D (phospholipase A2 group IVD)
- PLA2G4E (phospholipase A2 group IVE)
- PLA2G4F (phospholipase A2 group IVF)
- PLA2G5 (phospholipase A2 group V)
- PLA2G6 (phospholipase A2 group VI)
- PLB1 (phospholipase B1)
- PLCD3 (phospholipase C delta 3)
- PLD1 (phospholipase D1)
- PLD2 (phospholipase D2)
- PLD3 (phospholipase D family member 3)
- PLD4 (phospholipase D family member 4)
- PLD6 (phospholipase D family member 6)
- PLSCR1 (phospholipid scramblase 1)
- PLSCR2 (phospholipid scramblase 2)
- PLSCR3 (phospholipid scramblase 3)
- PLSCR4 (phospholipid scramblase 4)
- PLSCR5 (phospholipid scramblase family member 5)
- PLTP (phospholipid transfer protein)
- PNPLA6 (patatin like domain 6, lysophospholipase)
- PTDSS1 (phosphatidylserine synthase 1)
- SCGB1A1 (secretoglobin family 1A member 1)
- SGMS1 (sphingomyelin synthase 1)
- SGMS2 (sphingomyelin synthase 2)
